Organism: Homo sapiens
Source: Harmonizome dataset GO Cellular Component Annotations 2023
Set type: cellular component
Association: gene-cellular component associations from curated gene annotations
Measurement: association by literature curation

Genes (41):
- B4GALT1 (beta-1,4-galactosyltransferase 1)
- LIMA1 (LIM domain and actin binding 1)
- GNA12 (G protein subunit alpha 12)
- CDHR2 (cadherin related family member 2)
- AQP8 (aquaporin 8)
- SLC17A3 (solute carrier family 17 member 3)
- SLC22A5 (solute carrier family 22 member 5)
- SLC26A4 (solute carrier family 26 member 4)
- CD36 (CD36 molecule (CD36 blood group))
- SLC9A3 (solute carrier family 9 member A3)
- SLC34A2 (solute carrier family 34 member 2)
- SLC34A1 (solute carrier family 34 member 1)
- CUBN (cubilin)
- PLB1 (phospholipase B1)
- SLC75A1 (solute carrier family 75 member 1)
- LRP2 (LDL receptor related protein 2)
- CDHR5 (cadherin related family member 5)
- CYBRD1 (cytochrome b reductase 1)
- GNA13 (G protein subunit alpha 13)
- CA4 (carbonic anhydrase 4)
- SLC17A4 (solute carrier family 17 member 4)
- SLC34A3 (solute carrier family 34 member 3)
- SLC28A3 (solute carrier family 28 member 3)
- SLC5A1 (solute carrier family 5 member 1)
- PEX19 (peroxisomal biogenesis factor 19)
- ACE2 (angiotensin converting enzyme 2)
- SLC20A2 (solute carrier family 20 member 2)
- SLC28A2 (solute carrier family 28 member 2)
- SHANK2 (SH3 and multiple ankyrin repeat domains 2)
- SLC7A9 (solute carrier family 7 member 9)
- ITLN1 (intelectin 1)
- SLC26A6 (solute carrier family 26 member 6)
- SLC28A1 (solute carrier family 28 member 1)
- SLC22A12 (solute carrier family 22 member 12)
- SLC3A1 (solute carrier family 3 member 1)
- AQP1 (aquaporin 1 (Colton blood group))
- SLC6A19 (solute carrier family 6 member 19)
- ATP6V0A4 (ATPase H+ transporting V0 subunit a4)
- PDZK1 (PDZ domain containing 1)
- SLC11A2 (solute carrier family 11 member 2)
- ABCG2 (ATP binding cassette subfamily G member 2 (JR blood group))

Gene set: brush border membrane
The portion of the plasma membrane surrounding the brush border. (Gene Ontology, GO_0031526)
Link: http://amigo.geneontology.org/amigo/term/GO:0031526
